Organism: Mus musculus
Source: Enrichr library MGI Mammalian Phenotype 2017
Set type: genes associated with a phenotype

Genes (57):
Adam17 Agap1 Ank1 Ap4e1 Arid4a Asah1 Bcl6b C8ORF4 Casp8 Casq1 Cfb Cldn13 Clec10a Ctnna2 Cyb561 Ahrr Cyp27b1 Dcbld2 Dido1 Epas1 Esr2 Fam107b Fes Gimap6 Glg1
Gpr183 Hba Hbb Hmgb3 Jak1 Jak2 Kit Lcn2 Map2k7 Mapk10 Mdm4 Mir126a Myh1 Npr3 Nsun2 Prkcd Rab5a Runx1 Rxfp2 Slc40a1 Smap1 Socs3 Steap3 Syt1 Tet2
Tppp Unc45a Vhl Wars1 Ydjc Zfp760 Zfpm1

Gene set: MP:0003131 increased erythrocyte cell number
